Phenotype: growth in exponential phase: decreased rate (amitrole)
Species: Saccharomyces cerevisiae S288C
Database: Saccharomyces Genome Database phenotype annotations
Parent terms: is a growth in exponential phase: decreased rate

Genes whose perturbation gives this phenotype (1):
- GCN5 (histone acetyltransferase GCN5): null, classical genetics, results in amino acid starvation in the presence of analogue 3-AT due to decreased HIS3 expression PMID:22558379; overexpression, classical genetics, elevated expression results in amino acid starvation in the presence of analogue 3-AT due to decreas PMID:22558379
